Transcription factor: ATOH8 (atonal bHLH transcription factor 8)
Species: Homo sapiens
Database: ChEA3 tissue library, lung
Content: genes co-expressed with the factor in samples of this tissue

Co-expressed genes (300):
ANKS1A, SUSD2, C14orf132, TNS2, ARHGAP31, CLEC14A, PTPN21, ARHGEF17, PRX, DAB2IP, TSPAN9, CCDC85A, RPS6KA2, RHOBTB2, ACVRL1, PRICKLE2, STXBP6, NPR1, HECW2, DLC1, TNS1, MMP28, CLEC3B, PTPRG, SASH1,
MAMDC2, AQP1, AGER, FBXL7, EPB41L5, LRIG1, EMP2, CACNA2D2, VIPR1, TBC1D2B, UNC13B, CAV3, AGAP3, PCDHGC3, HYAL2, CRY2, HSPA12B, KIF13A, GSN, GRK5, ANOS1, TBX2, LIMD1, PDZD2, EFCC1,
TNNC1, LAMB2, TIMP3, TMEM125, WNT3A, EPAS1, FRY, FZD1, ZCCHC24, TSPAN12, KANK2, DAAM2, MAP3K6, TRAK2, ST6GALNAC5, ENTREP1, ROBO4, SEMA6D, UNC5B, KLF13, TANC1, ZBTB4, RNF112, MICAL1, C1QTNF7,
ZNF106, SNX30, FZD4, PTPRB, KIAA0408, CGNL1, GALNT18, PLXNA2, FRZB, SCN7A, ADD1, C1orf198, MTARC2, WWC2, UPK3B, NBL1, MYH10, WFS1, CNTN6, ZBTB18, RAMP2, GPIHBP1, SLC1A1, LMO7, TGFBR2,
RASIP1, NDST1, NEDD9, SELENBP1, NPNT, CDH5, KCTD12, SEMA3G, UBL3, SLC39A8, DOCK4, ADGRF5, CD81, SCNN1B, RAI2, C1orf115, SLC34A2, SFTPD, EDNRB, ITLN2, FIBIN, MGAT3, TMT1A, TCF21, TACC1,
GPD1L, SFTPC, PALM2AKAP2, PRKCE, LHFPL6, AXIN2, GAB1, MYO1B, HEG1, MAOA, SHROOM4, WFIKKN2, LDB2, SLC15A2, CYBRD1, ARHGEF2, CTDSP2, CASKIN2, FBLN5, WWC3, SORT1, KLF9, PCDH12, HLF, ABCA3,
MMRN2, ENG, TSPAN13, LMTK1, PGA5, RAB11FIP1, BMPR2, SFTA3, HOPX, PLXND1, TMEM63B, ITGA7, MAGI1, TBX5, LTBP4, NDNF, NFIX, CYP4B1, TEK, LIMCH1, CEBPD, SCARB2, SYNPO, TAC3, LGI3,
STARD13, GUCD1, SFTPA1, TEF, AQP4, ACE, NEBL, LMCD1, PDZRN3, SPRING1, TMEM100, IRX2, COL4A3, AOC3, ASAP3, GIMAP8, LBH, SOD3, MS4A15, SCN4B, CLIC5, DUOX1, RASL11B, TMPRSS2, MRC2,
NEDD4L, HYAL1, TBC1D9, PCDHGB7, CLDN18, C1QTNF5, NES, ANKRD29, RGCC, SH3D19, SNX25, CBX7, WDTC1, RHOB, NOTCH4, PAPSS2, RNASE1, C1orf116, HEYL, CA4, PRKG1, PRELP, FMO2, DOCK6, RBMS2,
TOM1L2, SNX33, SLC5A9, VEGFD, KCNS3, RAPGEF5, LTBP2, SSTR1, CD93, FHL1, CSRP1, SHE, ARHGEF15, KCNJ8, TAOK2, PLA2G4F, ARRB1, PRKCZ, TRIM8, RASL12, NEUROG2, PEBP4, FHL5, NXPH3, TLE5,
MAGI3, SLC12A4, PHF2, NUDT16, CTSO, DHCR24, NKX2-1, DENND3, CYS1, BCAM, KCNK3, LIMS2, SH3PXD2A, RGL1, CTSH, SELENOP, DOCK9, EOGT, ERG, SIK2, NAPSA, SFTPA2, ABI3BP, SKI, NR3C2,
CALCOCO1, THRA, ARHGEF25, TPPP, SEMA6A, MEGF6, GRIA1, CNN3, PTPRM, GORASP1, MOCS1, CHRNA1, TDRD10, CYYR1, RUNX1T1, FOLR1, A2M, SPARCL1, EGFL7, FLRT3, SLCO2A1, OTULINL, PID1, CD302, VPS39
